Organism: Homo sapiens
Source: miEAA, miRWalk GO mature

microRNAs (77):
hsa-let-7a-5p, hsa-let-7d-5p, hsa-miR-1-3p, hsa-miR-101-3p, hsa-miR-103a-3p, hsa-miR-106a-5p, hsa-miR-106b-5p, hsa-miR-107, hsa-miR-122-5p, hsa-miR-124-3p, hsa-miR-125a-5p, hsa-miR-126-3p, hsa-miR-1260b, hsa-miR-133a-3p, hsa-miR-134-5p, hsa-miR-140-5p, hsa-miR-145-5p, hsa-miR-147a, hsa-miR-148b-3p, hsa-miR-150-5p, hsa-miR-155-5p, hsa-miR-15a-5p, hsa-miR-15b-5p, hsa-miR-16-5p, hsa-miR-17-5p,
hsa-miR-183-5p, hsa-miR-186-5p, hsa-miR-18a-3p, hsa-miR-192-5p, hsa-miR-195-5p, hsa-miR-196a-5p, hsa-miR-19b-1-5p, hsa-miR-200b-3p, hsa-miR-200c-3p, hsa-miR-204-5p, hsa-miR-205-5p, hsa-miR-20a-5p, hsa-miR-20b-5p, hsa-miR-21-5p, hsa-miR-215-5p, hsa-miR-217-5p, hsa-miR-218-5p, hsa-miR-25-3p, hsa-miR-26b-5p, hsa-miR-29b-3p, hsa-miR-29c-3p, hsa-miR-302d-3p, hsa-miR-32-5p, hsa-miR-320a-3p, hsa-miR-324-3p,
hsa-miR-330-3p, hsa-miR-331-3p, hsa-miR-335-5p, hsa-miR-34a-5p, hsa-miR-34b-3p, hsa-miR-34b-5p, hsa-miR-361-5p, hsa-miR-372-3p, hsa-miR-373-3p, hsa-miR-375-3p, hsa-miR-378a-3p, hsa-miR-383-5p, hsa-miR-423-3p, hsa-miR-424-5p, hsa-miR-484, hsa-miR-503-5p, hsa-miR-504-5p, hsa-miR-505-3p, hsa-miR-520g-3p, hsa-miR-520h, hsa-miR-769-5p, hsa-miR-9-3p, hsa-miR-9-5p, hsa-miR-92a-3p, hsa-miR-93-3p,
hsa-miR-93-5p, hsa-miR-96-5p

microRNA set: GO0002042 cell migration involved in sprouting angiogenesis
